timolol
Homo sapiens, Probes & Drugs

Targets (12):
- ADRB1 (adrenoceptor beta 1): antagonist; biochemical pActivity 8.65; cellular pActivity 8.59; drug target
- ADRB2 (adrenoceptor beta 2): antagonist; biochemical pActivity 9.3; cellular pActivity 9.68
- ADRB3 (adrenoceptor beta 3): cellular pActivity 6.4
- AMPC: biochemical pActivity 5.55
- CHRM1 (cholinergic receptor muscarinic 1): biochemical pActivity 5.3
- CYP1A2 (cytochrome P450 family 1 subfamily A member 2): biochemical pActivity 4.5
- CYP2D6 (cytochrome P450 family 2 subfamily D member 6 (gene/pseudogene)): biochemical pActivity 4.9
- CYP3A4 (cytochrome P450 family 3 subfamily A member 4): biochemical pActivity 4.7
- DRD1 (dopamine receptor D1): biochemical pActivity 5.28
- HTR1A (5-hydroxytryptamine receptor 1A): biochemical pActivity 6.21; cellular pActivity 5.38
- NFKB1 (nuclear factor kappa B subunit 1): biochemical pActivity 5.0
- SIGMAR1 (sigma receptor chaperone 1): biochemical pActivity 6.41
